Organism: Homo sapiens
Source: miEAA, miRTarBase mature

microRNAs (1):
hsa-miR-335-5p

microRNA set: CLDN14
